RPAP3/R2TP/prefoldin-like complex
Gallus gallus, Gene Ontology annotations

A protein complex first characterized in human and comprised of a R2TP module (R2TP complex), a prefoldin-like module (containing both prefoldin-like proteins and canonical prefoldins), WD40 repeat protein Monad/WDR92 and DNA-dependent RNA polymerase subunit RPB5. This complex might have chaperone activity.

Identifier: GO:1990062
Parent terms: is a protein-containing complex
Aspect: cellular component
Evidence codes: IEA electronic annotation

Genes annotated directly: part of, IEA (5):
URI1 RPAP3 POLR2E PFDN6 LOC121107545
